# SP3 (Sp3 transcription factor)

Organism: Homo sapiens
Source: ChEA3 tissue library, lung
Content: genes co-expressed with the factor in samples of this tissue

Co-expressed genes (300):
RIF1, RANBP2, SF3B1, RNF169, LTN1, MKLN1, CEP350, SCAF8, PKN2, PHF3, ATR, BTAF1, ZZZ3, CCNT2, ALMS1, BIRC6, MED13, STAG1, MYSM1, RBM12B, NUFIP2, U2SURP, PHIP, ATF2, UBR3,
RALGAPB, ERCC6L2, TPR, MARCHF7, ZNF460, PIKFYVE, CDK13, SMARCAD1, ZC3H11A, ZNF451, ZBED6, USP34, PDS5A, ICE1, ZNF678, TRIP12, DIP2B, USP24, RBM12, NSD1, FOXJ3, BCLAF1, RBAK, BDP1, PRR14L,
SETX, CHD6, RICTOR, ASXL2, DICER1, MAP4K3, ZNF510, MGA, FUBP1, CNOT1, BRWD1, EXOC4, ARHGAP12, ZNF644, EPC2, ZMYM2, BLTP1, PPP4R2, MATR3, PAXBP1, PPP4R3B, KNTC1, ZNF407, PRPF40A, CHD8,
MAP3K2, DMXL1, NUP98, UBR5, GOLGB1, ZBTB41, SENP6, TASOR2, RLIM, WDR33, NCOA2, HELZ, SP1, SETD2, THADA, TTC21B, EML4, MIB1, MTR, XPO4, NUP205, PTBP3, HNRNPU, KDM6A, ZFP62,
NUP133, ATP11B, UBE3A, CAPN7, CPLANE1, ZNF292, NIPBL, WAPL, TRAPPC11, ERBIN, PSMD10P1, SMCHD1, GTF3C3, PPP4R3A, KDM5A, WRN, HEATR1, REV1, XPO1, FEM1B, RTTN, DIDO1, ZNF254, MDN1, TBL1XR1,
NUP155, ARL5A, SRSF1, POLA1, SOCS4, ATRX, ZNF507, POLR2B, SON, CRYBG3, UBR4, GCFC2, XRCC5, MIER3, CEP192, LRP6, SPICE1, AHCTF1, ASH1L, GPBP1L1, ZBTB11, DST, SRBD1, WASHC4, ARFGEF2,
CEP290, ZNF207, MED23, KMT2C, STRN, POMK, UHMK1, PCNX1, ZBTB33, PRP4K, CEP295, PCM1, MED13L, ZMYM4, RPS6KC1, ACAP2, TCF20, LNPEP, ZDHHC17, GTF2I, PPP6R3, NF1, ARHGAP5, HP1BP3, ZFR,
LRBA, TOP2B, CASD1, ANAPC1, EXOC6B, ATAD2B, RB1CC1, BRAF, PRKDC, SMG1P3, ARFGEF1, ELK4, DCAF17, NUP153, KLHL11, USP9X, DHX15, ZMYM1, TRAPPC8, DOP1A, ETAA1, LMBR1, MON2, SMC5, XRN1,
TCERG1, ZNF112, PANK3, ZNF248, PDIK1L, SPG11, CHD1, ATG2B, SLC4A7, RBM15, RAPGEF6, COG5, FRYL, DMTF1, DNAJC13, LATS1, PPP2R5E, SMG1, SPAST, SNX13, OSBPL8, C2CD5, CLASP1, ANKRD17, ERCC6,
EDRF1, TUT4, ITCH, HUWE1, KIAA0753, VCPIP1, ANKRD36, PUM2, RLF, RBM27, SOS1, SAMTOR, TRA2B, TMPO, MTX3, RAB3GAP2, VPS54, ZNF782, UBXN7, CHD9, UBR1, THOC2, MSH2, SLF2, TOPBP1,
ASPM, DDX6, BRCA2, ZNF740, WDR35, RBM39, PBRM1, CREBZF, MAP3K1, PIK3C2A, PHF14, OTULIN, DYRK1A, UBR2, CUL3, ALS2, RC3H2, BPTF, OGT, ATM, KDM5B, YES1, TNKS2, TGS1, PUM1,
SMC6, PRKCI, ADAR, INVS, GTF2A1, SMAD4, VPS13C, INTS8, SCAF11, MAP3K4, MYCBP2, VPS13A, TIA1, NCOR1, ECPAS, ZNF398, PIBF1, PIK3CA, TNKS, RYK, LRRC40, IQGAP1, FARP2, RBM26, CENPC
